Transcription factor: ASF1A (anti-silencing function 1A histone chaperone)
Organism: Homo sapiens
Source: TFLink, small- and large-scale evidence (part 1 of 2)

Targets (3682):
AAAS, AAGAB, AAMP, AAR2, AARSD1, AASDH, AASS, AATF, ABCA3, ABCA5, ABCB6, ABCB9, ABCC3, ABCD3, ABCF1, ABCF2, ABCF3, ABHD13, ABHD18, ABHD2, ABI1, ABLIM2, ABR, ABT1, ACAA1,
ACAD9, ACBD4, ACD, ACER2, ACER3, ACIN1, ACKR2, ACLY, ACOT13, ACOT9, ACOX1, ACOX3, ACTB, ACTG1, ACTMAP, ACTN1, ACTN3, ACTN4, ACTR1B, ADAM10, ADAMTS15, ADAMTS3, ADAMTS6, ADAT2, ADAT3,
ADCK1, ADGRG1, ADM, ADO, ADPGK, ADPRHL1, ADPRS, ADRM1, ADSS2, ADTRP, AFAP1, AFF4, AFMID, AFTPH, AGA, AGGF1, AGO3, AHCY, AHCYL1, AHI1, AHSA1, AIFM1, AIMP2, AIP, AIRIM,
AK3, AK5, AK7, AKAP6, AKAP8, AKNAD1, AKR1A1, AKR1B1, AKR7A2, AKT2, AKTIP, ALAS1, ALDH1A2, ALDH1B1, ALDH3A1, ALDH3B1, ALDH5A1, ALDOA, ALG10, ALG10B, ALG12, ALG3, ALG5, ALG6, ALG8,
ALKBH2, ALKBH3, ALKBH8, ALS2, AMACR, AMN1, AMOTL2, AMPD3, AMZ2, ANAPC2, ANAPC5, ANGEL2, ANGPTL2, ANGPTL6, ANKDD1A, ANKLE2, ANKRA2, ANKRD1, ANKRD10, ANKRD11, ANKRD12, ANKRD13C, ANKRD13C-DT, ANKRD16, ANKRD17,
ANKRD18A, ANKRD18B, ANKRD23, ANKRD24, ANKRD28, ANKRD31, ANKRD39, ANKRD40, ANKRD44, ANKRD46, ANKRD54, ANKZF1, ANLN, ANO10, ANO3, ANO6, ANO8, ANP32B, ANXA11, ANXA2, ANXA2R, AP1AR, AP1M1, AP1S2, AP2M1,
AP2S1, AP3B1, AP3S2, AP4E1, APBA3, APBB3, APC, APEH, APH1A, APLP2, APOLD1, APOOL, APPL1, AQP5, AQP7, AQR, ARB2A, ARF1, ARFGAP1, ARFGAP2, ARFIP2, ARGLU1, ARHGAP11B, ARHGAP15, ARHGAP17,
ARHGAP18, ARHGAP21, ARHGAP24, ARHGAP27, ARHGAP28, ARHGAP4, ARHGAP40, ARHGEF12, ARHGEF37, ARHGEF39, ARID1A, ARID2, ARID3B, ARID4A, ARID4B, ARIH1, ARL14EPL, ARL4A, ARL5B, ARL8B, ARMC2, ARMH3, ARMH4, ARNT, ARPC1A,
ARPC5, ARPC5L, ARPIN, ARPIN-AP3S2, ARRB2, ARRDC1, ARRDC3, ASB3, ASB5, ASB6, ASB8, ASCC2, ASCC3, ASDURF, ASF1A, ASNS, ASNSD1, ASPH, ASPSCR1, ASXL1, ATAD1, ATAD2B, ATAD5, ATE1, ATF3,
ATF6, ATF7IP, ATG10, ATG101, ATG16L2, ATG2A, ATG3, ATG5, ATG9A, ATL1, ATL3, ATN1, ATOSB, ATOX1, ATP10D, ATP2B1, ATP5F1D, ATP5ME, ATP5MJ, ATP5MK, ATP5PF, ATP5PO, ATP6V0A1, ATP6V0C, ATP6V1A,
ATP6V1F, ATP6V1G1, ATP8B2, ATPAF2, ATRIP, ATXN10, ATXN1L, ATXN2, ATXN2L, AUP1, AURKA, AURKAIP1, AVPI1, AXIN1, AXL, AZI2, B3GAT3, B4GALT1, B4GALT4, B4GALT5, B4GAT1, BACH2, BAG1, BAIAP3, BAMBI,
BANF1, BANP, BAP18, BARD1, BAX, BAZ1B, BAZ2A, BBS1, BBS10, BBS4, BCAP29, BCAR3, BCAS2, BCL2L1, BCL2L11, BCL2L12, BCL2L13, BCL2L2, BCL3, BCL9, BCLAF1, BCS1L, BECN1, BEGAIN, BEND3,
BET1L, BFAR, BFSP1, BHLHE40, BICD2, BICRAL, BIN1, BIRC3, BIVM, BKGD, BLOC1S4, BLOC1S5, BLOC1S5-TXNDC5, BLOC1S6, BLTP1, BLTP2, BLVRB, BMERB1, BMF, BMP1, BNC2, BNIP3L, BOD1, BOLA1, BORA,
BORCS5, BORCS7, BPNT1, BPTF, BRCA1, BRD2, BRD3, BRD8, BRIX1, BRMS1, BRWD3, BSCL2, BSDC1, BST2, BTAF1, BTBD1, BTBD7, BTF3L4, BTG1, BTRC, BUB1, BUB1B, BYSL, C11orf24, C11orf91,
C11orf98, C12orf60, C12orf76, C14orf119, C14orf93, C15orf40, C16orf86, C16orf95, C17orf100, C17orf75, C18orf21, C19orf25, C19orf47, C19orf53, C19orf73, C1GALT1C1, C1orf105, C1orf159, C1orf35, C1orf50, C1orf52, C1QBP, C1QTNF6, C1S, C22orf46P,
C2orf92, C4orf33, C5orf15, C5orf22, C5orf34, C5orf63, C6orf47, C6orf62, C6orf89, C8G, C8orf82, C9orf43, CA5B, CAB39L, CABLES2, CACNB3, CACUL1, CAGE1, CALCOCO1, CALD1, CALM1, CALM2, CALM3, CAMK4, CAMKK1,
CAMKMT, CAMLG, CAMTA1, CAMTA2, CANX, CAP1, CAPN12, CAPN2, CAPN5, CAPS2, CAPZA1, CARD10, CARD19, CARD8, CARF, CARM1, CARNMT1, CARS2, CASC3, CASP2, CASP3, CASP8, CASP9, CAST, CASTOR1,
CAT, CATSPERG, CAV1, CAVIN1, CAVIN2, CBFA2T2, CBLB, CBLN3, CBR4, CBX3, CBX5, CBX8, CCAR1, CCDC12, CCDC121, CCDC127, CCDC146, CCDC150, CCDC157, CCDC159, CCDC163, CCDC167, CCDC171, CCDC174, CCDC18,
CCDC190, CCDC192, CCDC24, CCDC25, CCDC3, CCDC30, CCDC33, CCDC43, CCDC51, CCDC7, CCDC77, CCDC80, CCDC83, CCDC85A, CCDC85C, CCDC86, CCDC88A, CCDC90B, CCDC91, CCDC9B, CCHCR1, CCL2, CCM2, CCN1, CCN2,
CCNDBP1, CCNH, CCNJL, CCNK, CCNL1, CCNL2, CCNT1, CCNT2, CCP110, CCPG1, CCR10, CCT5, CCT6A, CCT6B, CCT8, CD151, CD274, CD300LG, CD55, CD59, CD80, CDC25A, CDC26, CDC27, CDC37L1,
CDC40, CDC42, CDC42EP2, CDC42EP4, CDC50A, CDC6, CDC7, CDCA3, CDCA4, CDCA5, CDCA8, CDIP1, CDK10, CDK11A, CDK11B, CDK12, CDK13, CDK14, CDK4, CDK5, CDK5RAP2, CDK5RAP3, CDKAL1, CDKL3, CDKL5,
CDKN1B, CDKN2AIP, CDKN2C, CDKN2D, CELF1, CELSR3, CENPF, CEP104, CEP112, CEP120, CEP128, CEP152, CEP170, CEP250, CEP290, CEP43, CEP44, CEP57, CEP57L1, CEP70, CEP78, CEP83, CEP89, CEP95, CEPT1,
CERCAM, CERS5, CFAP20, CFAP20DC, CFAP210, CFAP298, CFAP298-TCP10L, CFAP300, CFAP68, CFAP70, CFH, CFL1, CGRRF1, CHAC1, CHAC2, CHAMP1, CHCHD2, CHCHD4, CHD1, CHD2, CHD3, CHD8, CHD9, CHEK1, CHEK2,
CHIC2, CHKB, CHKB-CPT1B, CHMP1B, CHMP2A, CHMP5, CHRAC1, CHRNA5, CHRNB1, CHSY1, CHTOP, CIAO1, CIAO3, CIAPIN1, CIC, CILK1, CIMIP6, CINP, CIPC, CISD1, CISH, CIT, CKS2, CLASP1, CLCC1,
CLCF1, CLCN3, CLCN5, CLCN6, CLCN7, CLDN1, CLDN12, CLDN16, CLDND1, CLEC16A, CLEC2D, CLIC4, CLINT1, CLIP1, CLN5, CLNS1A, CLP1, CLPX, CLTA, CLTB, CLU, CLUH, CMC1, CMC2, CMPK1,
CMTR1, CNBD2, CNDP2, CNEP1R1, CNGA4, CNIH1, CNIH4, CNNM4, CNOT10, CNOT12, CNOT2, CNOT6, CNPY2, CNPY3, CNST, CNTLN, CNTNAP1, CNTRL, COASY, COG1, COG2, COG3, COG8, COIL, COL12A1,
COL16A1, COL1A1, COL5A1, COMMD10, COMMD2, COMMD6, COMMD9, COMTD1, COPA, COPB2, COPG1, COPS4, COPS7A, COQ4, COQ8A, COQ9, CORO1C, CORO7, COX14, COX15, COX4I1, COX5A, COX5B, COX6A1, COX7B,
COX7C, COX8A, CP, CPAP, CPD, CPE, CPEB2, CPEB3, CPEB4, CPLANE2, CPNE1, CPS1, CPSF1, CPSF4, CPSF7, CPT2, CRB1, CRBN, CREB3, CREB5, CREBBP, CREBL2, CRELD2, CRIPT, CRKL,
CRLF3, CRLS1, CRNKL1, CRTAP, CRTC2, CRY1, CRYAB, CS, CSAD, CSE1L, CSGALNACT1, CSKMT, CSNK1A1, CSNK1E, CSNK1G2, CSRNP1, CSRNP2, CSRP1, CSTF1, CSTF2, CSTPP1, CTCF, CTDNEP1, CTDP1, CTDSP1,
CTNNA1, CTNNB1, CTNNBIP1, CTNS, CTSB, CTSC, CTU1, CTU2, CUEDC1, CUEDC2, CUL3, CUL7, CUTA, CUTC, CWC15, CWC25, CXCL8, CXXC1, CXXC4, CYB561A3, CYBC1, CYLD, CYP20A1, CYP2R1, CYP51A1,
CYTH1, CYTH2, CZIB, DAB1, DAGLB, DALRD3, DAP, DAPK3, DAPP1, DARS1, DAXX, DAZAP1, DBF4B, DCAF11, DCAF12, DCAF13, DCAF6, DCAF8, DCAKD, DCK, DCLRE1C, DCP1A, DCTN1, DCTN2, DCTN5,
DCTPP1, DCUN1D2, DCUN1D4, DDA1, DDIAS, DDX18, DDX41, DDX46, DDX47, DDX5, DDX51, DDX52, DDX56, DDX60L, DEDD, DEDD2, DENND2B, DENND3, DENND4C, DEPDC1, DERL1, DESI2, DFFB, DGCR2, DGKA,
DGKD, DGKE, DGKH, DGKZ, DHCR24, DHDDS, DHPS, DHRS13, DHRS4L2, DHTKD1, DHX15, DHX16, DHX30, DHX33, DHX34, DHX38, DHX8, DIABLO, DIAPH1, DIAPH3, DIMT1, DKC1, DKK2, DKKL1, DLEU1,
DLG2, DLST, DMAC2L, DMAP1, DMTF1, DMWD, DMXL1, DNA2, DNAH7, DNAI4, DNAJA3, DNAJB1, DNAJB4, DNAJC1, DNAJC11, DNAJC14, DNAJC16, DNAJC17, DNAJC19, DNAJC2, DNAJC21, DNAJC24, DNAJC25, DNAJC25-GNG10, DNAJC6,
DNAJC9, DNLZ, DNM1, DNM2, DNM3, DNPEP, DOCK7, DOHH, DOP1A, DOP1B, DOT1L, DPF2, DPH5, DPP8, DPY30, DPYD, DRAM2, DRG1, DRG2, DROSHA, DSE, DSTN, DSTYK, DTD2, DTWD1,
DTWD2, DUS3L, DUSP12, DUSP14, DUSP16, DUSP18, DUSP19, DUSP23, DUSP6, DUSP7, DUSP8, DXO, DYNC1I2, DYNC2I1, DYNC2LI1, DYNLL1, DYNLRB1, DYNLT1, DYNLT2, DYRK1A, E2F1, E4F1, EAF1, EAF2, EAPP,
EBF1, ECD, ECE2, ECHDC2, ECI1, ECPAS, ECSIT, EDC3, EDC4, EEF1AKMT4, EEF1AKMT4-ECE2, EEF1B2, EEF1G, EEF2K, EEF2KMT, EEIG2, EEPD1, EFCAB13, EFCAB5, EFCAB7, EFEMP2, EFHB, EFL1, EFNA4, EFNA5,
EFNB2, EGLN2, EGLN3, EHD1, EHD2, EHHADH, EID2B, EIF1, EIF1AD, EIF1AX, EIF1B, EIF2A, EIF2AK1, EIF2AK4, EIF2B5, EIF2D, EIF3B, EIF3E, EIF3F, EIF3G, EIF3H, EIF3J, EIF3L, EIF4A2, EIF4A3,
EIF4B, EIF4E, EIF4E2, EIF4G1, EIF4G3, EIF4H, EIF5A, EIF5B, EIPR1, ELAC2, ELF1, ELF2, ELK4, ELL, ELMOD2, ELMOD3, ELOA, ELOC, ELOF1, ELOVL3, ELP5, EMC3, EMC4, EMC7, EMC8,
EMD, EME2, EMG1, EML2, EMP1, EMP3, EMSY, ENAH, ENDOG, ENHO, ENKD1, ENKUR, ENOX2, ENPP3, ENTPD4, ENTR1, EOLA1, EOLA2, EP300, EPB41L4A, EPDR1, EPG5, EPHA1, EPHA2, EPHA5,
EPHX1, EPRS1, ERCC5, ERCC6, ERCC6L2, ERGIC1, ERGIC3, ERMARD, ERMP1, ERP29, ERRFI1, ERV3-1, ESCO1, ESCO2, ESF1, ESS2, ESYT1, ETV3, EXD3, EXO1, EXOC1, EXOC7, EXOG, EXOSC1, EXOSC3,
EXOSC4, EXOSC6, EXOSC8, EXOSC9, EYA3, FAAP100, FAAP20, FAAP24, FABP3, FADS1, FAF1, FAM13A, FAM149B1, FAM162A, FAM174A, FAM174B, FAM177A1, FAM185A, FAM193A, FAM217B, FAM220A, FAM227B, FAM229B, FAM24B, FAM32A,
FAM3C, FAM43A, FAM50B, FAM76B, FAM86C1P, FAM8A1, FAN1, FANCB, FANCC, FANCG, FANCL, FARP2, FASN, FASTKD3, FAU, FBF1, FBH1, FBRS, FBXL14, FBXL17, FBXL19, FBXL3, FBXL5, FBXL9P, FBXO15,
FBXO24, FBXO28, FBXO32, FBXO4, FBXO42, FBXO46, FBXO47, FBXW2, FBXW5, FBXW7, FBXW8, FDFT1, FDX1, FDXACB1, FDXR, FEM1A, FER, FERRY3, FGF1, FGFR1OP2, FGGY, FH, FHIP1A, FHIP1B, FHOD1,
FIS1, FITM2, FJX1, FKBP2, FKBP3, FKBP4, FKTN, FLII, FLNA, FLNB, FLOT1, FLRT3, FLVCR1, FLYWCH1, FLYWCH2, FMC1, FMO4, FMR1, FN1, FNDC3B, FNIP1, FOS, FOSB, FOSL1, FOSL2,
FOXA3, FOXC1, FOXO6, FOXP1, FOXP2, FRA10AC1, FRG1, FRMD4B, FRRS1, FRS3, FSCN2, FSIP1, FST, FSTL3, FTCDNL1, FTO, FTSJ1, FUBP1, FUCA1, FUCA2, FUNDC1, FUZ, FXN, FZD1, FZD2,
FZR1, G3BP2, G6PC3, GAA, GABARAPL1, GABPA, GABRE, GADD45A, GADD45B, GADD45GIP1, GALE, GALK2, GALM, GALT, GAN, GANAB, GANC, GAR1, GAREM1, GARNL3, GARS1, GAS1, GAS7, GATAD1, GATAD2A,
GATAD2B, GATB, GBA1, GBE1, GBP1, GCAT, GCC1, GCLC, GCN1, GCSH, GDAP2, GDE1, GDF5, GEMIN2, GEMIN5, GEMIN6, GET1, GET4, GFER, GFM1, GFM2, GFOD2, GFPT1, GFPT2, GGA1,
GGA3, GGCT, GGCX, GGNBP2, GGPS1, GID4, GIGYF2, GIN1, GINS1, GIPC1, GIPC2, GLB1, GLI3, GLI4, GLIPR1L2, GLUL, GMCL1, GMFG, GMPPA, GMPS, GNA12, GNAI2, GNAI3, GNAL, GNB1L,
GNB2, GNG11, GNL2, GNPDA2, GNS, GOLGA5, GOLGA7, GOLPH3L, GON4L, GOPC, GORAB, GOSR1, GOT1, GPAT4, GPATCH8, GPBP1, GPBP1L1, GPHN, GPI, GPKOW, GPN1, GPNMB, GPR107, GPR137, GPR141,
GPR146, GPR37, GPRC5A, GPS2, GPT2, GRB2, GREM2, GRK4, GRK5, GRK6, GRN, GRPEL1, GRPEL2, GRWD1, GSK3A, GSR, GSS, GSTA4, GSTCD, GSTP1, GTF2A1, GTF2A2, GTF2B, GTF2E2, GTF2H2C,
GTF3C2, GTF3C3, GTF3C4, GTPBP10, GTPBP2, GTPBP3, GTSE1, GUK1, GULP1, GVQW3, GYG1, H1-2, H1-4, H2AC11, H2AC12, H2AC6, H2BC12, H2BC13, H2BC4, H2BC9, H3-3A, H3C1, H3C15, H4C1, HACD2,
HACE1, HACL2, HAPLN1, HARS1, HARS2, HAS2, HAUS3, HAUS5, HAUS6, HAX1, HBP1, HBS1L, HCN3, HDAC2, HDAC4, HDAC7, HDGF, HDGFL2, HDIP1, HDLBP, HEATR1, HEATR5A, HEBP1, HEBP2, HECTD1,
HECTD2, HECTD3, HELB, HEMK2, HES1, HEXB, HEXIM2, HHIP, HIBADH, HIBCH, HIF1A, HIF1AN, HIGD1A, HIGD2B, HILPDA, HINT3, HIP1R, HIRA, HLF, HMBOX1, HMG20B, HMGB1, HMGN1, HMGN3, HMGN4,
HMGXB3, HMOX2, HNRNPA2B1, HNRNPA3, HNRNPD, HNRNPF, HNRNPL, HNRNPLL, HNRNPR, HNRNPU, HNRNPUL2, HNRNPUL2-BSCL2, HOMEZ, HOOK2, HOXA5, HOXC10, HOXC13, HPD, HPS6, HPSE, HRCT1, HRH1, HROB, HS3ST3B1, HSCB,
HSD11B1L, HSDL2, HSF2, HSPA1A, HSPA1B, HSPA1L, HSPA2, HSPA9, HSPB1, HSPB2, HSPB2-C11orf52, HSPB6, HSPB8, HSPBP1, HSPH1, HTATSF1, HTD2, HTRA2, HTT, HYAL3, ICA1L, ICAM3, ICAM5, ICE1, ICE2,
ID3, IDH1, IDH3B, IER2, IER3, IER3IP1, IER5, IER5L, IFI6, IFIT2, IFRD1, IFRD2, IFT122, IFT20, IFT38, IFT46, IFT54, IFT56, IFT70B, IGF1R, IGF2BP3, IGFBP3, IGFLR1, IGSF8, IK,
IKBKG, IL10RB, IL17RA, IL1RAP, IL5, IL6R, ILF3, ILK, IMMT, IMPA1, ING2, ING3, ING4, ING5, INKA2, INO80B, INO80B-WBP1, INO80C, INPP5A, INPP5F, INPPL1, INTS10, INTS12, INTS13, INTS14,
INTS15, INTS5, INTS9, INTU, IPO11, IPO7, IPPK, IQCB1, IQCE, IQCH, IRAK1BP1, IRAK4, IREB2, IRF2BPL, IRF3, IRF9, IRS2, ISG20L2, ISL1, ISLR2, IST1, ITFG1, ITGA1, ITGA3, ITGB3BP,
ITGB5, ITGB8, ITPR1, ITPR2, ITPRID2, ITPRIPL2, IVNS1ABP, IWS1, IZUMO4, JADE1, JAK2, JMJD1C, JPH2, JRK, JUNB, JUND, KANSL1, KANSL1L, KANTR, KAT14, KATNA1, KATNBL1, KAZALD1, KBTBD6, KBTBD7,
KCNAB2, KCNJ2, KCNK1, KCNN4, KCTD14, KCTD3, KCTD5, KCTD6, KDELR2, KDM1A, KDM2A, KDM3B, KDM4D, KDM8, KGD4, KHDRBS1, KHK, KHNYN, KIAA0319L, KIAA0930, KIAA1328, KIAA1586, KIAA2012, KIAA2013, KIF11,
KIF20A, KIF20B, KIF21A, KIF22, KIF23, KIF2A, KIF2C, KIFBP, KIFC1, KIFC2, KITLG, KLC4, KLF6, KLHDC10, KLHDC3, KLHL12, KLHL23, KLHL27, KLHL28, KLHL8, KLRK1, KMT2B, KMT5A, KMT5C, KNL1,
KNTC1, KPNA4, KPNA6, KRAS, KRI1, KRT17, KRT7, KRT8, KRT80, KRTCAP2, KSR1, KTN1, KYAT1, L3MBTL1, LAMA4, LAMC1, LAMP1, LAMTOR1, LAMTOR2, LAMTOR3, LAMTOR4, LAMTOR5, LANCL1, LANCL2, LARP1,
LARP7, LARS2, LASP1, LATS2, LBHD1, LBR, LCA5L, LCMT2, LDHA, LDHB, LEMD2, LENG8, LETM1, LHX2, LIAS, LIG1, LIG4, LIMA1, LIMD1, LIMK1, LIN37, LIN54, LIN7C, LIN9, LIPA,
LIPT2, LIX1L, LMAN2, LMBR1L, LMBRD2, LMCD1, LMF2, LMNA, LMNTD1, LMO1, LMO7, LMTK2, LOC441493, LPIN2, LPL, LPP, LPXN, LRCH4, LRIF1, LRIG2, LRP3, LRRC23, LRRC27, LRRC28, LRRC37A3,
LRRC40, LRRC47, LRRC8A, LRRC8C, LRRFIP2, LRRK1, LRSAM1, LRTOMT, LSM10, LSM12, LSM14B, LSM2, LSM4, LSM5, LSM6, LSM7, LTA4H, LTAP1, LTBP4, LUC7L2, LURAP1L, LYPD5, LYRM7, LYSMD1, MACF1,
MACIR, MACROH2A1, MAD1L1, MAD2L1, MAD2L1BP, MADCAM1, MAF1, MAGI1, MAGOH, MAK16, MALSU1, MAML1, MAML2, MAN2A1, MAN2A2, MANBAL, MAP1LC3B2, MAP2, MAP2K1, MAP2K2, MAP2K3, MAP2K7, MAP3K13, MAP3K3, MAP3K4,
MAP3K5, MAP3K6, MAP4K3, MAP4K5, MAPDA, MAPK14, MAPK1IP1L, MAPK8IP3, MAPKAPK3, MAPKBP1, MAPT, MARCHF5, MARS1, MARS2, MASP2, MAST1, MAST2, MAT2A, MAT2B, MATCAP2, MAX, MBD2, MBD4, MBNL1, MBNL2,
MBTD1, MBTPS1, MBTPS2, MC1R, MCC, MCCC1, MCCC2, MCEE, MCF2L, MCM2, MCRIP2, MCRS1, MCTP1, MCTS1, MDM2, MDM4, MDN1, ME2, MEA1, MED1, MED11, MED14, MED17, MED18, MED20,
MED21, MED22, MED23, MED26, MED27, MED31, MED4, MEF2D, MEGF6, MEGF8, MEIS2, MELK, MEN1, MEPCE, MET, METAP1, METAP1D, METAP2, METTL16, METTL17, METTL21A, METTL25B, METTL2A, METTL3, METTL6,
MEX3B, MEX3C, MFAP3L, MFN1, MFSD11, MFSD12, MFSD8, MGAT5, MGAT5B, MGME1, MGRN1, MIA3, MIB1, MIB2, MICAL2, MICB, MICOS13, MICU1, MIDEAS, MIEF1, MIGA2, MINDY1, MINK1, MIOS, MIP,
MIPOL1, MIR1915HG, MIS18A, MISFA, MISO1, MITD1, MIX23, MKNK1, MKRN1, MKRN2, MLF2, MLH3, MLLT3, MLST8, MMACHC, MMP24OS, MMS19, MNMIP1, MOB3A, MOB3B, MOB4, MOCS2, MON1A, MORC3, MORF4L1,
MORN1, MORN5, MOSPD2, MPC1, MPC2, MPHOSPH10, MRFAP1, MRFAP1L1, MRNIP, MRPL1, MRPL11, MRPL17, MRPL19, MRPL2, MRPL20, MRPL24, MRPL28, MRPL3, MRPL30, MRPL34, MRPL35, MRPL40, MRPL44, MRPL45, MRPL46,
MRPL47, MRPL49, MRPL50, MRPL54, MRPL55, MRPS10, MRPS11, MRPS14, MRPS15, MRPS18A, MRPS23, MRPS25, MRPS27, MRPS28, MRPS30, MRPS31, MRPS34, MRPS5, MRPS7, MRTFA, MSANTD3, MSI2, MSL2, MSLN, MST1
